# Elevated expression in Alveolar cells (cell type group)

Organism: Homo sapiens
Source: Human Protein Atlas

Genes (258):
- ABCA3 (ATP binding cassette subfamily A member 3): (cell type enriched, 1235.3 nCPM)
- ACOXL: (cell type enhanced, 753.4 nCPM)
- ADGRF5: (cell type enhanced, 537.3 nCPM)
- ADRB1: (cell type enhanced, 36.3 nCPM)
- ADRB2: (cell type enhanced, 175.2 nCPM)
- AGER: (cell type enriched, 1356.7 nCPM)
- AGR3: (cell type enhanced, 887.3 nCPM)
- AGTR2: (cell type enriched, 11.7 nCPM)
- ALOX15B: (cell type enhanced, 250.9 nCPM)
- ALPG: (cell type enhanced, 1.4 nCPM)
- ALPL: (group enriched, 811.1 nCPM)
- ALPP: (group enriched, 67.7 nCPM)
- ANKRD1: (group enriched, 1510.9 nCPM)
- ANKRD29: (cell type enriched, 490.7 nCPM)
- ANOS1: (cell type enhanced, 339.9 nCPM)
- ANXA3: (cell type enhanced, 816.7 nCPM)
- AQP1: (cell type enhanced, 466.6 nCPM)
- AQP4: (group enriched, 568.4 nCPM)
- ATP11A: (cell type enhanced, 1064.8 nCPM)
- ATP13A4: (cell type enhanced, 653.2 nCPM)
- BCL9L (BCL9 like): (cell type enhanced, 179.5 nCPM)
- BDNF: (cell type enhanced, 56.9 nCPM)
- BFSP1: (cell type enhanced, 21.1 nCPM)
- BMP1: (cell type enriched, 331.9 nCPM)
- BMP2: (cell type enhanced, 193.1 nCPM)
- BTBD16: (cell type enhanced, 54.9 nCPM)
- C10orf67: (cell type enhanced, 59.4 nCPM)
- C14orf132: (cell type enhanced, 117.6 nCPM)
- C16orf89 (chromosome 16 open reading frame 89): (cell type enhanced, 262.6 nCPM)
- C1orf116: (cell type enhanced, 244.4 nCPM)
- C1orf167: (cell type enhanced, 80.1 nCPM)
- C1orf198: (cell type enhanced, 143.4 nCPM)
- C2: (cell type enhanced, 11.6 nCPM)
- C4BPA: (group enriched, 396.9 nCPM)
- CACNA2D2: (cell type enhanced, 298.6 nCPM)
- CACNG4: (cell type enhanced, 104.3 nCPM)
- CAV1: (cell type enhanced, 1960.5 nCPM)
- CAV2: (cell type enhanced, 797.6 nCPM)
- CAVIN1: (cell type enhanced, 483.2 nCPM)
- CCDC141 (coiled-coil domain containing 141): (cell type enhanced, 439.3 nCPM)
- CCND1: (cell type enhanced, 611.9 nCPM)
- CDKL2: (cell type enhanced, 102.6 nCPM)
- CDR2L: (cell type enhanced, 58.0 nCPM)
- CEACAM6: (group enriched, 1945.0 nCPM)
- CGN: (cell type enhanced, 272.4 nCPM)
- CHI3L1: (cell type enhanced, 106.2 nCPM)
- CISH: (cell type enhanced, 81.9 nCPM)
- CLDN18: (group enriched, 871.0 nCPM)
- CLDN7 (claudin 7): (cell type enhanced, 72.5 nCPM)
- CLIC2: (group enriched, 143.2 nCPM)
- CLIC5: (group enriched, 992.7 nCPM)
- CLPTM1L: (cell type enhanced, 222.0 nCPM)
- CNTN6: (cell type enhanced, 224.0 nCPM)
- COL12A1: (cell type enhanced, 328.0 nCPM)
- COL4A4: (cell type enhanced, 476.6 nCPM)
- COL8A1 (collagen type VIII alpha 1 chain): (cell type enhanced, 971.5 nCPM)
- CRTAC1 (cartilage acidic protein 1): (cell type enhanced, 166.1 nCPM)
- CSF2: (cell type enhanced, 15.2 nCPM)
- CTSE: (group enriched, 650.2 nCPM)
- CTSH: (cell type enhanced, 1745.4 nCPM)
- CYB5A: (cell type enhanced, 2211.1 nCPM)
- CYP4B1: (cell type enhanced, 313.2 nCPM)
- DAPK2: (cell type enhanced, 785.8 nCPM)
- DEFB4B (defensin beta 4B): (cell type enhanced, 2.3 nCPM)
- DENND3: (cell type enhanced, 301.6 nCPM)
- DHCR24 (24-dehydrocholesterol reductase): (cell type enhanced, 579.3 nCPM)
- DMBT1: (cell type enhanced, 357.6 nCPM)
- DRAM1: (cell type enhanced, 464.9 nCPM)
- DSTN: (cell type enhanced, 3626.8 nCPM)
- DUOX1: (cell type enhanced, 439.9 nCPM)
- DUOXA1: (cell type enhanced, 219.1 nCPM)
- DUSP18: (group enriched, 225.7 nCPM)
- DUSP6: (cell type enhanced, 383.7 nCPM)
- DUSP7: (cell type enhanced, 84.9 nCPM)
- EHD2: (cell type enhanced, 246.8 nCPM)
- ELAPOR2: (cell type enhanced, 298.1 nCPM)
- EMP2: (cell type enriched, 5548.1 nCPM)
- ENSG00000273088: (cell type enhanced, 22.6 nCPM)
- ENSG00000282218: (cell type enhanced, 57.3 nCPM)
- EPPK1: (cell type enhanced, 83.9 nCPM)
- ESYT3: (cell type enhanced, 75.8 nCPM)
- ETV1: (cell type enhanced, 218.9 nCPM)
- FADS1: (cell type enhanced, 199.0 nCPM)
- FADS3: (cell type enhanced, 250.9 nCPM)
- FHDC1: (cell type enhanced, 110.6 nCPM)
- FLRT3: (cell type enhanced, 359.6 nCPM)
- FOLR1: (cell type enhanced, 449.6 nCPM)
- FOXA2: (cell type enhanced, 69.9 nCPM)
- FREM2: (cell type enhanced, 170.1 nCPM)
- FZD2: (cell type enhanced, 28.9 nCPM)
- FZD5: (cell type enhanced, 99.5 nCPM)
- FZD8: (cell type enhanced, 58.1 nCPM)
- GALNT5: (cell type enhanced, 220.1 nCPM)
- GGTLC1: (group enriched, 202.5 nCPM)
- GGTLC3: (cell type enriched, 2.9 nCPM)
- GJA1: (cell type enhanced, 446.7 nCPM)
- GPC5: (cell type enhanced, 1706.4 nCPM)
- GPR39: (cell type enhanced, 300.1 nCPM)
- GPRC5A (G protein-coupled receptor class C group 5 member A): (cell type enhanced, 3635.1 nCPM)
- GPRIN2: (cell type enhanced, 50.4 nCPM)
- GRAMD2A: (cell type enhanced, 76.9 nCPM)
- HACD1: (cell type enhanced, 157.4 nCPM)
- HELT: (group enriched, 2.5 nCPM)
- HHIP: (group enriched, 466.2 nCPM)
- HMSD: (cell type enhanced, 15.3 nCPM)
- HPCAL1: (cell type enhanced, 562.3 nCPM)
- HSD17B13: (cell type enhanced, 73.2 nCPM)
- ICAM1: (cell type enhanced, 906.0 nCPM)
- ICAM4: (cell type enhanced, 75.5 nCPM)
- ICAM5 (intercellular adhesion molecule 5): (cell type enhanced, 32.7 nCPM)
- IRX2: (cell type enhanced, 253.4 nCPM)
- ITGA3: (cell type enhanced, 500.5 nCPM)
- KCNS1: (cell type enhanced, 2.7 nCPM)
- KHDRBS2: (cell type enhanced, 827.0 nCPM)
- KLRG2: (cell type enhanced, 30.4 nCPM)
- KRT7: (cell type enhanced, 7673.7 nCPM)
- KRT80: (cell type enhanced, 101.4 nCPM)
- LAMA3 (laminin subunit alpha 3): (cell type enhanced, 1004.7 nCPM)
- LAMP3: (cell type enriched, 925.9 nCPM)
- LAYN: (cell type enhanced, 75.2 nCPM)
- LDLR: (cell type enhanced, 985.4 nCPM)
- LGI3: (cell type enhanced, 61.6 nCPM)
- LIMCH1: (cell type enhanced, 1912.1 nCPM)
- LLGL2: (cell type enhanced, 597.0 nCPM)
- LMO3: (cell type enhanced, 645.0 nCPM)
- LMO7: (cell type enhanced, 1487.6 nCPM)
- LPCAT1: (cell type enhanced, 67.7 nCPM)
- LRRK2: (group enriched, 2140.9 nCPM)
- LRRN4: (cell type enhanced, 49.7 nCPM)
- MACROD2: (cell type enhanced, 6002.6 nCPM)
- MAGI3: (cell type enhanced, 1287.9 nCPM)
- MATN3: (cell type enhanced, 33.6 nCPM)
- MBIP: (cell type enhanced, 422.3 nCPM)
- MEGF9: (cell type enhanced, 742.9 nCPM)
- MFSD2A: (cell type enhanced, 353.3 nCPM)
- MGLL: (cell type enhanced, 1177.3 nCPM)
- MGST1: (cell type enhanced, 2177.9 nCPM)
- MID1IP1: (cell type enhanced, 308.6 nCPM)
- MLPH: (cell type enhanced, 337.8 nCPM)
- MPP3 (MAGUK p55 scaffold protein 3): (cell type enhanced, 98.7 nCPM)
- MRPL14: (cell type enhanced, 537.9 nCPM)
- MS4A15: (cell type enriched, 116.4 nCPM)
- MSLN: (cell type enhanced, 375.8 nCPM)
- MST1R: (cell type enhanced, 39.6 nCPM)
- MUC1: (cell type enhanced, 236.0 nCPM)
- MYO1B: (cell type enhanced, 592.5 nCPM)
- MYO1C (myosin IC): (cell type enhanced, 295.3 nCPM)
- MYO5C: (cell type enhanced, 288.6 nCPM)
- MYRF: (cell type enhanced, 141.5 nCPM)
- NAPSA: (cell type enriched, 5089.1 nCPM)
- NBEAL2: (cell type enhanced, 210.8 nCPM)
- NCKAP5 (NCK associated protein 5): (cell type enhanced, 2153.5 nCPM)
- NDNF: (cell type enhanced, 143.3 nCPM)
- NEDD4L: (cell type enhanced, 2573.1 nCPM)
- NKX2-1: (cell type enhanced, 3.0 nCPM)
- NPNT: (cell type enhanced, 492.7 nCPM)
- OSGIN2: (cell type enhanced, 171.7 nCPM)
- OTULINL: (cell type enhanced, 324.9 nCPM)
- PAPSS2: (cell type enhanced, 595.0 nCPM)
- PARM1: (cell type enhanced, 323.4 nCPM)
- PARP14: (cell type enhanced, 415.6 nCPM)
- PCDHA12: (cell type enhanced, 1.0 nCPM)
- PCDHAC2: (cell type enhanced, 1.4 nCPM)
- PCSK9: (cell type enhanced, 32.4 nCPM)
- PEBP4: (cell type enhanced, 857.4 nCPM)
- PEG10: (cell type enhanced, 537.7 nCPM)
- PIGA: (cell type enhanced, 142.3 nCPM)
- PKDCC: (cell type enhanced, 120.1 nCPM)
- PLA2G3: (cell type enhanced, 15.8 nCPM)
- PLA2G4F: (cell type enhanced, 75.7 nCPM)
- PLLP (plasmolipin): (cell type enhanced, 222.6 nCPM)
- PLS3 (plastin 3): (cell type enhanced, 502.2 nCPM)
- PLXNA1: (cell type enriched, 165.5 nCPM)
- POGK: (cell type enhanced, 122.6 nCPM)
- PRKCZ (protein kinase C zeta): (group enriched, 483.6 nCPM)
- PRMT8: (cell type enhanced, 63.4 nCPM)
- PTGFR: (cell type enhanced, 158.3 nCPM)
- PTPN1: (cell type enhanced, 690.1 nCPM)
- PXMP4: (cell type enhanced, 98.7 nCPM)
- RAB11FIP1: (cell type enhanced, 3603.6 nCPM)
- RANBP17: (cell type enhanced, 545.4 nCPM)
- RASGRF1: (group enriched, 151.7 nCPM)
- RBMS2: (cell type enhanced, 231.4 nCPM)
- RHOBTB2: (cell type enhanced, 230.2 nCPM)
- RIMKLA: (cell type enhanced, 80.4 nCPM)
- RIPPLY3: (cell type enhanced, 6.2 nCPM)
- RNASE1: (group enriched, 2328.2 nCPM)
- RNF145: (cell type enhanced, 664.5 nCPM)
- ROR1: (cell type enhanced, 1246.5 nCPM)
- ROS1: (cell type enriched, 154.0 nCPM)
- RTKN2: (cell type enhanced, 287.9 nCPM)
- SCD: (cell type enhanced, 631.7 nCPM)
- SCGB3A2: (cell type enriched, 15918.6 nCPM)
- SCN1A: (cell type enhanced, 178.2 nCPM)
- SCNN1A: (cell type enhanced, 393.4 nCPM)
- SDC4: (cell type enhanced, 877.5 nCPM)
- SDR16C5: (group enriched, 654.2 nCPM)
- SEC14L6: (cell type enhanced, 15.8 nCPM)
- SEMA3B: (cell type enhanced, 260.6 nCPM)
- SEMA3E: (cell type enhanced, 164.8 nCPM)
- SEMA4A: (cell type enhanced, 516.3 nCPM)
- SFTA2 (surfactant associated 2): (group enriched, 860.8 nCPM)
- SFTPA1: (cell type enriched, 15062.8 nCPM)
- SFTPA2: (cell type enriched, 19329.6 nCPM)
- SFTPB: (cell type enriched, 19160.6 nCPM)
- SFTPC: (cell type enriched, 101266.2 nCPM)
- SFTPD: (cell type enriched, 1441.8 nCPM)
- SGMS2: (cell type enhanced, 1224.2 nCPM)
- SGPP2: (cell type enhanced, 1019.4 nCPM)
- SLC22A3: (cell type enhanced, 250.6 nCPM)
- SLC22A31: (cell type enriched, 261.9 nCPM)
- SLC26A9: (cell type enhanced, 92.8 nCPM)
- SLC34A2: (cell type enriched, 1909.3 nCPM)
- SLC39A8: (group enriched, 1203.0 nCPM)
- SLC46A2: (cell type enhanced, 34.6 nCPM)
- SLC68A1: (cell type enhanced, 33.6 nCPM)
- SLC6A14 (solute carrier family 6 member 14): (cell type enhanced, 470.2 nCPM)
- SLCO4C1: (cell type enhanced, 95.1 nCPM)
- SMAD7: (cell type enhanced, 115.2 nCPM)
- SNX22: (cell type enhanced, 80.8 nCPM)
- SNX25: (cell type enhanced, 1114.8 nCPM)
- SNX30: (cell type enhanced, 320.6 nCPM)
- SPOCK2: (cell type enhanced, 817.1 nCPM)
- SPRING1: (cell type enhanced, 213.5 nCPM)
- SPRY4: (cell type enhanced, 98.0 nCPM)
- SPRYD7: (cell type enhanced, 177.5 nCPM)
- ST6GALNAC5 (ST6 N-acetylgalactosaminide alpha-2,6-sialyltransferase 5): (cell type enhanced, 409.2 nCPM)
- SUSD2: (cell type enhanced, 248.9 nCPM)
- SYNDIG1L: (group enriched, 21.1 nCPM)
- SYT15 (synaptotagmin 15): (group enriched, 9.8 nCPM)
- TACC2: (cell type enhanced, 2199.3 nCPM)
- TANC2: (cell type enhanced, 1156.2 nCPM)
- TBC1D2: (cell type enhanced, 341.4 nCPM)
- TCF7L1: (cell type enhanced, 429.7 nCPM)
- TCIM: (cell type enhanced, 771.2 nCPM)
- TIMP3: (cell type enhanced, 2805.9 nCPM)
- TKT: (cell type enhanced, 934.6 nCPM)
- TMEM125: (cell type enhanced, 196.8 nCPM)
- TMEM139: (cell type enhanced, 40.9 nCPM)
- TMEM163: (cell type enhanced, 950.2 nCPM)
- TNFRSF12A: (cell type enhanced, 534.6 nCPM)
- TRAM1: (cell type enhanced, 1041.7 nCPM)
- TSPAN13: (cell type enhanced, 512.6 nCPM)
- UNC13B: (cell type enhanced, 606.3 nCPM)
- UNC13D (unc-13 homolog D): (cell type enhanced, 213.5 nCPM)
- UPK3B: (group enriched, 22.3 nCPM)
- USP54 (ubiquitin specific peptidase 54): (cell type enhanced, 626.0 nCPM)
- VEPH1: (cell type enhanced, 383.9 nCPM)
- WFDC12: (group enriched, 8.0 nCPM)
- WFS1: (cell type enhanced, 170.6 nCPM)
- WNT3A: (cell type enhanced, 36.8 nCPM)
- WTIP: (cell type enhanced, 128.9 nCPM)
- WWC2: (cell type enhanced, 638.7 nCPM)
- WWC3: (cell type enhanced, 215.7 nCPM)
- YEATS2: (cell type enhanced, 261.3 nCPM)
- ZBED2: (cell type enhanced, 61.0 nCPM)
- ZDHHC9: (cell type enhanced, 217.3 nCPM)
- ZNF385B: (group enriched, 2771.6 nCPM)
